# Prolonged ERK activation events

Organism: Rattus norvegicus
Source: Reactome, Enrichment Map gene sets
Note: members projected from human orthologs

Genes (14):
Rapgef1, Frs2, Crk, Map2k2, Mapk1, Crkl, Rap1a, Kidins220, Braf, Map2k1, Ywhab, Ntrk1, Mapk3, Ngf

Identifier: 10184659
